Organism: Homo sapiens
Source: Probes & Drugs

Targets (8):
- TGR: biochemical pActivity 4.4
- KMT2A (lysine methyltransferase 2A): biochemical pActivity 4.5
- POLB (DNA polymerase beta): biochemical pActivity 4.4
- FFP: biochemical pActivity 4.4
- RECQL (RecQ like helicase): biochemical pActivity 4.6
- MEN1 (menin 1): biochemical pActivity 4.5
- MAPT (microtubule associated protein tau): biochemical pActivity 4.75
- ALDH1A1 (aldehyde dehydrogenase 1 family member A1): biochemical pActivity 4.62

Compound: PD227363
